Organism: Homo sapiens
Source: Gene Ontology annotations
Aspect: biological process
Evidence codes: IDA direct assay

Genes annotated directly (2):
- PDGFA (platelet derived growth factor subunit A): involved in, IDA PMID:2538439
- PDGFB (platelet derived growth factor subunit B): involved in, IDA PMID:2538439

GO term: negative regulation of phosphatidylinositol biosynthetic process
Any process that decreases the frequency, rate or extent of the chemical reactions and pathways resulting in the formation of phosphatidylinositol.
Identifier: GO:0010512
Parent terms: is a regulation of phosphatidylinositol biosynthetic process; is a negative regulation of phospholipid biosynthetic process
Regulates: negatively regulates phosphatidylinositol biosynthetic process
